Organism: Caenorhabditis elegans
Source: Alliance of Genome Resources curated wild-type expression

Genes expressed here (4):
- ten-1 (EGF-like domain-containing protein;Teneurin-1;Tox-GHH domain-containing protein): (Nematoda Life Stage, in situ reporter) PMID:15936327
- egl-18 (Putative transcription factor egl-18): (Nematoda Life Stage, in situ reporter) PMID:11532911
- mab-5 (Homeobox protein mab-5): (Nematoda Life Stage, in situ reporter) PMID:1363090
- elt-6 (Transcription factor elt-6): (Nematoda Life Stage, in situ reporter) PMID:11532911

Structure: ABplppppap
embryonic cell
Identifier: WBbt:0005919
Parent terms: is a embryonic cell
